Organism: Homo sapiens
Source: Alliance of Genome Resources disease annotations
Evidence codes: IAGP association of genotype and phenotype

Associated genes (1):
- SMAD3 (SMAD family member 3): implicated, IAGP

Disease: Loeys-Dietz syndrome 3
A Loeys-Dietz syndrome that has material basis in heterozygous mutation in the SMAD3 gene on chromosome 15q.
Identifier: DOID:0070237
Synonyms: ANEURYSM-OSTEOARTHRITIS SYNDROME; aneurysms-osteoarthritis syndrome; LDS1C; LDS3; LOEYS-DIETZ SYNDROME, TYPE 1C; Loeys-Dietz syndrome with osteoarthritis
Parent terms: is a Loeys-Dietz syndrome
